Gene set: nrg1
Organism: Homo sapiens
Source: Harmonizome dataset GeneRIF Biological Term Annotations
Set type: biological term
Association: gene-biological term associations from literature-supported statements describing functions of genes
Measurement: association by literature curation
neuregulin 1. The protein encoded by this gene is a membrane glycoprotein that that mediates cell-cell signaling and plays a critical role in the growth and development of multiple organ systems. An extraordinary variety of different isoforms are produced from this gene through alternative promoter usage and splicing. These isoforms are expressed in a tissue-specific manner and differ significantly in their structure, and are classified as types I, II, III, IV, V and VI. Dysregulation of this gene has been linked to diseases such as cancer, schizophrenia, and bipolar disorder (BPD). [provided by RefSeq, Jun 2014] (NCBI Entrez Gene Database, 3084)

Genes (34):
AKT1, APP, AREG, BACE1, BDNF, CCN2, CHRNA7, COMT, DAO, DAOA, DAOA-AS1, DISC1, DTNBP1, ERBB3, ERBB4, EREG, GRIN2A, GRM2, GRM3, KCNA1, KLK8, L1CAM, LUM, NOTCH1, NRG1,
NRG3, OPN5, PDE3B, PDGFC, PIP4K2A, PKD2, RET, RGS4, SLC6A4
